Organism: Canis lupus familiaris
Source: Gene Ontology annotations
Aspect: biological process
Evidence codes: IBA biological aspect of ancestor; IEA electronic annotation

Genes annotated directly (1):
- BTBD18 (BTB domain containing 18): involved in, IBA

Genes annotated directly: involved in, IEA (4):
ZFP92 MOV10 C19orf84 ASZ1

Further genes annotated to more specific terms (14):
MPHOSPH8, TDRD1, SMYD5, TNRC18, TUT4, SPOCD1, TDRD9, PIWIL2, DNMT3L, TDRD5, FKBP6, SETDB1, DNMT3A, TASOR

GO term: transposable element silencing
Any process that decreases the frequency, rate or extent of transposable element expression. Includes both DNA transposons and retrotransposons.
Identifier: GO:0010526
Synonyms: negative regulation of transposition, RNA-mediated
Parent terms: is a negative regulation of gene expression
Regulates: negatively regulates retrotransposition
Child terms with annotated genes: transposable element silencing by heterochromatin formation (14); transposable element silencing by mRNA destabilization (2)
